Organism: Mus musculus
Source: miEAA, GO Annotations indirect mature

microRNAs (24):
mmu-miR-3082-3p, mmu-miR-377-3p, mmu-miR-3473c, mmu-miR-495-3p, mmu-miR-30e-5p, mmu-miR-340-5p, mmu-miR-17-5p, mmu-let-7b-5p, mmu-miR-9-5p, mmu-miR-324-5p, mmu-miR-5119, mmu-miR-146a-5p, mmu-miR-292a-5p, mmu-miR-122-5p, mmu-miR-181a-5p, mmu-miR-5101, mmu-miR-290a-5p, mmu-miR-345-3p, mmu-miR-1192, mmu-miR-15a-5p, mmu-miR-1950, mmu-miR-324-3p, mmu-miR-26a-5p, mmu-miR-190a-5p

microRNA set: calcium-dependent protein serine/threonine phosphatase regulator activity (GO:0008597)
